Organism: Candida albicans SC5314
Source: Gene Ontology annotations
Aspect: biological process
Evidence codes: IBA biological aspect of ancestor; IMP mutant phenotype

Genes annotated directly (3):
- INP51 (phosphoinositide 5-phosphatase): acts upstream of or within, IMP PMID:18957583; IMP PMID:38776129
- INP52: acts upstream of or within, IMP PMID:38776129
- INP54: acts upstream of or within, IMP PMID:38776129

Genes annotated directly: involved in, IBA (4):
- CAALFM_C108860CA (phosphatidylinositol-3-phosphatase)
- CAALFM_C603040CA (phosphatidylinositol-3,5-bisphosphate 5-phosphatase)
- SAC1 (phosphatidylinositol-3-phosphatase)
- TEP1 (putative phosphatidylinositol-3,4,5-trisphosphate 3-phosphatase)

GO term: phosphatidylinositol dephosphorylation
The process of removing one or more phosphate groups from a phosphatidylinositol.
Identifier: GO:0046856
Synonyms: phosphoinositide dephosphorylation
Parent terms: is a phosphatidylinositol metabolic process; is a phospholipid dephosphorylation
